Organism: Schizosaccharomyces pombe
Source: Gene Ontology annotations
Aspect: molecular function
Evidence codes: IBA biological aspect of ancestor; IEA electronic annotation

Genes annotated directly (1):
- mri1: enables, IEA; IBA

GO term: S-methyl-5-thioribose-1-phosphate isomerase activity
Catalysis of the reaction: S-methyl-5-thio-alpha-D-ribose 1-phosphate = S-methyl-5-thio-D-ribulose 1-phosphate.
Identifier: GO:0046523
Synonyms: 5-methylthioribose-1-phosphate isomerase activity
Parent terms: is a intramolecular oxidoreductase activity, interconverting aldoses and ketoses
